# myeloid leukocyte differentiation

Organism: Macaca mulatta
Source: Gene Ontology annotations
Aspect: biological process
Evidence codes: IEA electronic annotation

The process in which a relatively unspecialized myeloid precursor cell acquires the specialized features of any cell of the myeloid leukocyte lineage.

Genes annotated directly: involved in, IEA (5):
- CSF1R (colony stimulating factor 1 receptor)
- RUNX1 (RUNX family transcription factor 1)
- BMP4 (bone morphogenetic protein 4)
- BMP2 (bone morphogenetic protein 2)
- SPI1 (Spi-1 proto-oncogene)

Further genes annotated to more specific terms (82):
IL33, BATF2, GAB2, BATF, LBR, BAP1, VEGFA, IFI16, TCTA, KIT, DHRS2, PIR, LYN, SBNO2, THOC5, GATA2, TNFRSF11A, TF, DCSTAMP, SH3PXD2A, TNFSF11, CSF2, JAGN1, UCP2, CD4,
TAL1, CD81, IL15, BATF3, NR3C1, PDE1B, A0A1D5QT62, RXRA, P2RX5, OSTM1, SNX10, GATA3, QKI, TAOK3, IL31RA, APP, CCN4, STAT5A, ITGB1, IL33R, FARP2, ARID3C, EFNA2, ATP6AP1, TYROBP,
ANXA2, IL4, IFNG, CSF3, ITGA9, SIRT1, IREB2, A0A5F7Z9Q7, SRP54, MYH9, SOCS1, GPR183, CEBPE, LEF1, KDM1A, TFRC, GLO1, CSF1, CLPB, NRROS, SLC4A2, CAMK4, TRAF6, VPS54, EPHA2,
CCR7, GATA1, UBD, NPM1, IGSF23, FOXP1, F2RL1

Identifier: GO:0002573
Synonyms: myeloid leucocyte differentiation
Parent terms: is a leukocyte differentiation; is a myeloid cell differentiation
Child terms with annotated genes: monocyte differentiation (9); macrophage differentiation (20); osteoclast differentiation (33); granulocyte differentiation (13); myeloid dendritic cell differentiation (9); mast cell differentiation (1); mature conventional dendritic cell differentiation (4)
